# SNRPA1

Organism: Homo sapiens
Source: miEAA, miRTarBase mature

microRNAs (16):
- hsa-miR-98-5p
- hsa-miR-375-3p
- hsa-miR-489-3p
- hsa-miR-34a-5p
- hsa-miR-374a-5p
- hsa-miR-374b-5p
- hsa-miR-3674
- hsa-miR-16-5p
- hsa-miR-4745-5p
- hsa-miR-4481
- hsa-miR-182-5p
- hsa-miR-3174
- hsa-miR-921
- hsa-miR-1238-5p
- hsa-miR-4653-3p
- hsa-miR-4758-5p
